paraganglioma
Caenorhabditis elegans, Alliance of Genome Resources disease annotations

A pheochromocytoma that arises in extraadrenal sympathetic ganglia.

Identifier: DOID:0050773
Synonyms: CBT1; chemodectoma; chemodectomas; Extra-Adrenal Paraganglioma; Extra-Adrenal Paragangliomas; extra-adrenal sympathetic paraganglioma
Parent terms: is a autosomal dominant disease; is a pheochromocytoma
Child terms with annotated genes: Carney-Stratakis syndrome (3); Hereditary Paraganglioma-Pheochromocytoma Syndromes (8)
Evidence codes: IEA electronic annotation; IMP mutant phenotype

Associated genes (9):
- cki-1 (Cyclin-dependent kinase inhibitor 1): implicated via orthology, IEA based on Cdkn1b (Rno)
- cki-2 (Cyclin-dependent kinase inhibitor domain-containing protein): implicated via orthology, IEA based on Cdkn1b (Rno)
- Y57A10A.29 (Succinate dehydrogenase assembly factor 2, mitochondrial): implicated via orthology, IEA based on SDH5 (Sce)
- sdha-1 (Succinate dehydrogenase): implicated via orthology, IEA based on SDH1 (Sce)
- sdhd-1 (Putative succinate dehydrogenase): implicated via orthology, IEA based on SDH4 (Sce), SDHD (Hsa), SHH4 (Sce), Sdhd (Mmu)
- mev-1 (Succinate dehydrogenase cytochrome b560 subunit, mitochondrial): implicated via orthology, IEA based on SDHC (Hsa), Sdhc (Mmu) | implicated, IMP (kn1) PMID:11527963
- sdhb-1 (Succinate dehydrogenase): implicated, IMP (gk165) PMID:32859697 | implicated via orthology, IEA based on SDH2 (Sce), SDHB (Hsa), sdhb (Dre)
- F25H9.7 (Succinate dehydrogenase assembly factor 3): implicated via orthology, IEA based on SDH7 (Sce)
- sdha-2 (Succinate dehydrogenase): implicated via orthology, IEA based on SDH1 (Sce)

Further genes annotated to more specific terms (2):
dlst-1, misc-1
